CDC23 (Saccharomyces cerevisiae): relations recorded in curated interaction databases

CDC23 interacts with APC2 (IntAct/BioGRID) [PMID 9430641, 9469814, 9469815, 11805826, 15060174, 15797379 and 4 more]; CCR4 (BioGRID) [PMID 29158339]; CDC16 (IntAct/BioGRID) [PMID 7925276, 8895471, 9469814, 10318877, 12402045, 12887895 and 12 more]; CDC20 (BioGRID) [PMID 9501986, 15280225, 17634282, 25987604]; CDC26 (IntAct/BioGRID) [PMID 8895471, 9348530, 9469814, 10871278, 16554755]; CDC27 (IntAct/BioGRID) [PMID 7925276, 8895471, 9469814, 12609981, 16429126, 16481473 and 4 more]; CDC37 (BioGRID) [PMID 17634282]; CDH1 (BioGRID) [PMID 9831566, 11566880, 19362536, 27226481, 27226622]; CKS1 (BioGRID) [PMID 10871279]; NAB2 (BioGRID) [PMID 19840948]; PCF11 (IntAct) [PMID 14690591]; SSA2 (IntAct) [PMID 16429126, 19536198].
CDC23 is in a complex with APC2 (IntAct) [PMID 9695848, 14681455, 15678131, 15797379, 16364911, 16896351]; CDC16 (IntAct) [PMID 9695848, 14681455, 15678131, 15797379, 16364911, 16896351]; CDC20 (IntAct) [PMID 9695848, 14681455, 15678131, 15797379, 16364911, 16896351]; CDC26 (IntAct) [PMID 9695848, 14681455, 15678131, 15797379, 16364911, 16896351]; CDC27 (IntAct) [PMID 9695848, 14681455, 15678131, 15797379, 16364911, 16896351]; CDH1 (IntAct) [PMID 9695848, 14681455, 15678131, 15797379, 16364911, 16896351].